# abnormal sphenooccipital synchondrosis

Organism: Mus musculus
Source: Mouse Genome Informatics, Mammalian Phenotype annotations of single-gene genotypes

any anomaly in the development of the cartilaginous joint (growth center) between the basioccipital and basisphenoid bones that is an important driver of facial and cranial base growth; sphenooccipital synchondroses are among the last to fuse and may remain patent until early adulthood

Genes whose perturbation gives this phenotype (2):
- Arl6 (ADP-ribosylation factor-like 6): Arl6<tm2Vcs>/Arl6<tm2Vcs> PMID:27170093
- Csgalnact1 (chondroitin sulfate N-acetylgalactosaminyltransferase 1): Csgalnact1<tm1.1Migar>/Csgalnact1<tm1.1Migar> PMID:30459452

Further genes annotated to more specific terms (1):
Fgfr3

Identifier: MP:0030445
Synonyms: abnormal SOS; abnormal spheno-occipital synchondrosis
Parent terms: is a abnormal cranial synchondrosis
Child terms with annotated genes: premature sphenooccipital synchondrosis closure (1)
